GO term: receptor recycling
Species: Mus musculus
Database: Gene Ontology annotations
Description: The process that results in the return of receptor molecules to an active state and an active cellular location after they have been stimulated by a ligand. An active state is when the receptor is ready to receive a signal.
Identifier: GO:0001881
Parent terms: is a receptor metabolic process
Child terms with annotated genes: protein import into peroxisome matrix, receptor recycling (10); insulin receptor recycling (16)
Aspect: biological process
Evidence codes: IBA biological aspect of ancestor; IEA electronic annotation; IMP mutant phenotype; ISO sequence orthology; ISS sequence or structural similarity

Genes annotated directly (12):
- Rab11b (RAB11B, member RAS oncogene family): involved in, IMP PMID:10942597
- Lmtk2 (lemur tyrosine kinase 2): involved in, IEA; ISO
- Pheta1 (PH domain containing endocytic trafficking adaptor 1): involved in, IBA; IEA; ISO
- Rep15 (RAB15 effector protein): involved in, IEA; IBA; ISO
- Pheta2 (PH domain containing endocytic trafficking adaptor 2): involved in, IBA; ISO
- Nsg1 (neuron specific gene family member 1): involved in, IMP PMID:12070131; IMP PMID:15187090; IBA
- Caml (calcium modulating ligand): acts upstream of or within, IMP PMID:12919676
- Als2 (alsin Rho guanine nucleotide exchange factor): acts upstream of or within, IMP (occurs in CNS neuron (sensu Vertebrata); occurs in cerebral cortex) PMID:17093100
- Arfgef2 (ARF guanine nucleotide exchange factor 2): involved in, ISS; IEA; ISO
- Snx27 (sorting nexin family member 27): involved in, IBA; IEA
- Grin2a (glutamate receptor, ionotropic, NMDA2A (epsilon 1)): involved in, ISO
- Ehd3 (EH-domain containing 3): involved in, IEA; ISO

Genes annotated directly: involved in, IBA (5):
Caly, Nsg2, Snx16, Snx17, Snx31

Further genes annotated to more specific terms (26):
- Atp6v0a2 (ATPase, H+ transporting, lysosomal V0 subunit A2)
- Atp6v0b (ATPase, H+ transporting, lysosomal V0 subunit B)
- Atp6v0c (ATPase, H+ transporting, lysosomal V0 subunit C)
- Atp6v0d1 (ATPase, H+ transporting, lysosomal V0 subunit D1)
- Atp6v0e (ATPase, H+ transporting, lysosomal V0 subunit E)
- Atp6v1a (ATPase, H+ transporting, lysosomal V1 subunit A)
- Atp6v1c1 (ATPase, H+ transporting, lysosomal V1 subunit C1)
- Atp6v1d (ATPase, H+ transporting, lysosomal V1 subunit D)
- Atp6v1f (ATPase, H+ transporting, lysosomal V1 subunit F)
- Atp6v1g1 (ATPase, H+ transporting, lysosomal V1 subunit G1)
- Atp6v1h (ATPase, H+ transporting, lysosomal V1 subunit H)
- Ctsd (cathepsin D)
- Ide (insulin degrading enzyme)
- Pex1 (peroxisomal biogenesis factor 1)
- Pex10 (peroxisomal biogenesis factor 10)
- Pex12 (peroxisomal biogenesis factor 12)
- Pex13 (peroxisomal biogenesis factor 13)
- Pex14 (peroxisomal biogenesis factor 14)
- Pex2 (peroxisomal biogenesis factor 2)
- Pex26 (peroxisomal biogenesis factor 26)
- Pex5 (peroxisomal biogenesis factor 5)
- Pex6 (peroxisomal biogenesis factor 6)
- Ptpn1 (protein tyrosine phosphatase, non-receptor type 1)
- Ptpn2 (protein tyrosine phosphatase, non-receptor type 2)
- Sorl1 (sortilin-related receptor, LDLR class A repeats-containing)
- Usp9x (ubiquitin specific peptidase 9, X chromosome)
